# communicating hydrocephalus

Organism: Drosophila melanogaster
Source: Alliance of Genome Resources disease annotations
Evidence codes: IEA electronic annotation

A hydrocephalus characterized by cerebrospinal fluid flow without obstruction in the ventricular system.

Associated genes (1):
- CG15923 (uncharacterized protein): implicated via orthology, IEA based on Tmem67 (Rno)

Further genes annotated to more specific terms (2):
- CG17687 (uncharacterized protein)
- wech (wech)

Identifier: DOID:1573
Parent terms: is a hydrocephalus
Child terms with annotated genes: congenital hydrocephalus 4 (1); normal pressure hydrocephalus (1)
